Disease: hepatocellular carcinoma
Species: Homo sapiens
Database: Alliance of Genome Resources disease annotations
Description: A liver carcinoma that has material basis in undifferentiated hepatocytes and located in the liver.
Identifier: DOID:684
Synonyms: adult liver cancer; adult liver cancers; HCC; hepatocellular cancer; hepatocellular cancers; hepatocellular carcinomas
Parent terms: is a adenocarcinoma; is a liver carcinoma
Child terms with annotated genes: Ruijs-Aalfs syndrome (1); fibrolamellar carcinoma (4); hepatocellular clear cell carcinoma (5); aflatoxins-related hepatocellular carcinoma (4)
Evidence codes: IAGP association of genotype and phenotype; IDA direct assay; IEA electronic annotation; IEP expression pattern; IGI genetic interaction; IMP mutant phenotype

Associated genes (479):
- A2M: marker via orthology, IEA based on A2m (Rno)
- ABCA1: marker, IEP PMID:30580964 | marker via orthology, IEA based on Abca1 (Rno)
- ABCB1: marker via orthology, IEA based on Abcb1a (Rno) | implicated, IAGP PMID:23488625; IAGP PMID:24175826
- ABCB4: implicated via orthology, IEA based on Abcb4 (Mmu)
- ABCC3: marker via orthology, IEA based on Abcc3 (Rno)
- ABCE1: marker, IEP PMID:21932399
- ACE: implicated, IAGP PMID:25208933
- ACER3: marker, IEP PMID:30097213
- ADIPOQ (adiponectin, C1Q and collagen domain containing): implicated, IAGP PMID:23740135
- AFP: marker via orthology, IEA based on Afp (Rno) | marker, IEP PMID:22392353; IEP PMID:22147961; IEP PMID:25968302; 1 more
- AK3: marker, IEP PMID:17203974
- AKR1B1: marker, IEP PMID:19422879 | marker via orthology, IEA based on Akr1b1 (Rno)
- AKT1: marker, IEP PMID:37460115 | marker via orthology, IEA based on Akt1 (Rno)
- AKT2: marker via orthology, IEA based on Akt2 (Rno)
- ALB: implicated, IDA PMID:23892757 | marker, IEP PMID:22392353; IEP PMID:29040987
- ALDH2: marker, IEP PMID:28027570; IEP PMID:26150517 | implicated, IAGP PMID:18439068; IAGP PMID:26827895; IAGP PMID:12940444; 3 more
- ALDH7A1: marker, IEP PMID:30901224
- ALDOC (aldolase, fructose-bisphosphate C): marker via orthology, IEA based on Aldoc (Rno)
- ALX4: marker, IEP PMID:28081728 | marker via orthology, IEA based on Alx4 (Rno) | implicated, IDA PMID:31132711
- ANXA10: marker, IEP PMID:35693827
- ANXA2: marker, IEP PMID:33675609
- ANXA6: marker, IEP PMID:30901224
- APC: implicated, IDA PMID:28203651; IAGP | implicated via orthology, IEA based on Apc (Mmu)
- APEX1: marker via orthology, IEA based on Apex1 (Rno)
- APOA1: marker, IEP PMID:23935864; IEP PMID:31211449
- APOA2 (apolipoprotein A2): marker, IEP PMID:31211449
- APOA4: marker, IEP PMID:31211449
- APOC1: marker, IEP PMID:31211449
- APOC2 (apolipoprotein C2): marker, IEP PMID:31211449
- APOC3 (apolipoprotein C3): marker, IEP PMID:31211449 | implicated, IAGP PMID:27547913
- APOC4: marker, IEP PMID:31211449
- APRT: marker via orthology, IEA based on Aprt (Rno)
- ARG1: marker, IEP PMID:30901224 | implicated, IDA PMID:17210712
- ARHGAP44: marker, IEP PMID:31136984
- ARID1A: implicated, IMP PMID:29136504 | marker, IEP PMID:25975202; IEP PMID:26589513
- ARID2: implicated, IDA PMID:25701229; IMP PMID:27351279 | marker, IEP PMID:32071245; IEP PMID:28498550
- ARRB2: marker via orthology, IEA based on Arrb2 (Rno)
- ASL: marker, IEP PMID:30901224
- ASNS: marker via orthology, IEA based on Asns (Rno)
- ASPM: marker, IEP PMID:18676753
- ASS1: marker, IEP PMID:30901224 | implicated, IMP PMID:12359751
- ATG101: marker, IEP PMID:35592424
- ATP5PB: marker, IEP PMID:18932288
- ATP7B (ATPase copper transporting beta): implicated via orthology, IEA based on Atp7b (Rno)
- AXIN1: implicated, IAGP PMID:26968103; IAGP PMID:10700176; IAGP | marker, IEP PMID:31514071
- AXIN2: marker, IEP PMID:11809809
- AZGP1: marker via orthology, IEA based on Azgp1 (Rno) | marker, IEP PMID:22625427; IEP PMID:27993894
- AZIN1: implicated, IDA PMID:23291631
- BANF1: marker via orthology, IEA based on Banf1 (Rno) | marker, IEP PMID:29059470
- BAX: marker via orthology, IEA based on Bax (Rno)
- BCL2: marker via orthology, IEA based on Bcl2 (Rno)
- BCL2L1: marker via orthology, IEA based on Bcl2l1 (Rno)
- BCORL1: marker, IEP PMID:29679906
- BECN1: implicated via orthology, IEA based on becn1 (Dre)
- BECN2: implicated via orthology, IEA based on becn1 (Dre)
- BHMT: marker, IEP PMID:30901224
- BHMT2: marker, IEP PMID:30901224
- BIRC3: implicated, IMP PMID:33310033; IMP PMID:30368883; IDA PMID:30210622 | marker, IEP PMID:22682366; IEP PMID:22820591
- BLZF1: marker, IEP PMID:26342799
- BMI1: implicated, IMP PMID:26919246
- C3: marker via orthology, IEA based on C3 (Rno)
- CA12: marker, IEP PMID:29900055; IEP PMID:31934040; IEP PMID:35362480
- CA9: marker, IEP PMID:29900055
- CAB39: marker, IEP PMID:28605041 | implicated, IMP PMID:28605041
- CAD: marker via orthology, IEA based on Cad (Rno)
- CADM1: marker via orthology, IEA based on Cadm1 (Rno)
- CADM2: marker, IEP PMID:24240726
- CALR: implicated, IMP PMID:24997628; IDA PMID:12096119 | marker, IEP PMID:27055635
- CAMK2N1: marker, IEP PMID:23651211
- CAPN3: marker via orthology, IEA based on Capn3 (Rno)
- CARM1: marker via orthology, IEA based on Carm1 (Rno)
- CASP3: marker via orthology, IEA based on Casp3 (Rno)
- CASP8: implicated, IAGP PMID:28643196; IAGP | marker via orthology, IEA based on Casp8 (Rno)
- CASP9 (caspase 9): marker via orthology, IEA based on Casp9 (Rno)
- CAT: implicated, IAGP PMID:21907168
- CBFB: marker, IEP PMID:17094378
- CBL: marker, IEP PMID:26474280
- CBX2: marker, IEP PMID:35693827
- CBX4: implicated, IDA PMID:24838576 | marker, IEP PMID:23943028
- CBX7: marker, IEP PMID:22041561
- CCL2: implicated, IDA PMID:12679798; IDA PMID:22402625 | marker, IEP PMID:27980102
- CCL5: implicated, IAGP PMID:21610221; IAGP PMID:22374185
- CCND1: implicated, IAGP PMID:25851350
- CCND2: implicated, IDA PMID:33320844; IDA PMID:31059558; IAGP PMID:22004425 | marker, IEP PMID:33320844
- CCNE1: marker via orthology, IEA based on Ccne1 (Rno)
- CCNG1: marker, IEP PMID:19584283; IEP PMID:22835824; IEP PMID:23804702 | implicated via orthology, IEA based on Ccng1 (Rno) | implicated, IMP PMID:23804702; IMP PMID:33543294
- CD274 (CD274 molecule): marker, IEP PMID:30267213; IEP PMID:21912640
- CD68: marker, IEP PMID:28656201
- CDCA8: marker, IEP PMID:35693827
- CDH1: implicated via orthology, IEA based on Cdh1 (Rno) | marker, IEP PMID:30697077; IEP PMID:18837082 | implicated, IDA PMID:30697077
- CDK1: marker, IEP PMID:19136513
- CDK12 (cyclin dependent kinase 12): marker, IEP PMID:31519701
- CDK13: implicated, IAGP PMID:22912832
- CDK4: marker via orthology, IEA based on Cdk4 (Rno)
- CDKN1A: implicated via orthology, IEA based on Cdkn1a (Mmu)
- CDKN1C: marker, IEP PMID:26606000
- CDKN2A: marker, IEP PMID:16317707 | implicated via orthology, IEA based on Cdkn2a (Rno)
- CDKN3: marker, IEP PMID:22390936; IEP PMID:27314282; IEP PMID:23292002 | implicated, IMP PMID:23292002
- CEBPB: marker, IEP PMID:30659195
- CENPA: marker, IEP PMID:21956590
- CEP164 (centrosomal protein 164): implicated, IAGP PMID:22004425
- CERS2: implicated via orthology, IEA based on LAG1 (Sce)
- CERS3: implicated via orthology, IEA based on LAG1 (Sce)
- CERS4: implicated via orthology, IEA based on LAG1 (Sce)
- CERS6 (ceramide synthase 6): implicated via orthology, IEA based on LAG1 (Sce)
- CES1: marker, IEP PMID:24259486; IEP PMID:19658107; IEP PMID:30901224
- CHD4: marker, IEP PMID:26095183
- CHD5 (chromodomain helicase DNA binding protein 5): marker, IEP PMID:26517514
- CKAP4: marker, IEP PMID:30901224
- CLDN1: marker via orthology, IEA based on Cldn1 (Rno) | marker, IEP PMID:24815833; IEP PMID:17270214; IEP PMID:24696415
- CLPTM1L (CLPTM1 like): implicated, IAGP PMID:25339005; IAGP PMID:29042796
- COL18A1: implicated via orthology, IEA based on Col18a1 (Rno)
- COPS5 (COP9 signalosome subunit 5): marker, IEP PMID:26606000
- CPS1: marker, IEP PMID:30901224
- CSF1R: marker, IEP PMID:32760707; IEP PMID:14969845 | implicated, IDA PMID:32724427; IDA PMID:11412385
- CSK: marker via orthology, IEA based on Csk (Rno) | marker, IEP PMID:9918913
- CTLA4: implicated, IAGP PMID:23432218 | marker, IEP PMID:28648905
- CTNNB1: marker, IEP PMID:19101982 | implicated, IAGP PMID:27276713; IAGP PMID:19101982; IAGP PMID:26968103; 3 more
- CTSB: implicated via orthology, IEA based on Ctsb (Rno)
- CTSL: implicated via orthology, IEA based on Ctsl (Rno)
- CTSV: implicated via orthology, IEA based on Ctsl (Rno)
- CUX1: marker, IEP PMID:30561038
- CXCL10: marker, IEP PMID:27245433; IEP PMID:28592115
- CXCL8 (C-X-C motif chemokine ligand 8): implicated, IAGP PMID:24381110 | marker, IEP PMID:30523154; IEP PMID:26078356
- CXCR4: marker, IEP PMID:33574707
- CYP26B1: marker, IEP PMID:35693827
- CYP2C19: implicated, IAGP PMID:11021356
- CYP2E1: implicated, IAGP PMID:20364586; IAGP PMID:29765251
- DAB2IP: marker, IEP PMID:31176165; IEP PMID:22168621
- DDR1: marker, IEP PMID:33173221
- DDR2: marker, IEP PMID:33969575; IEP PMID:26362312
- DDX3X: marker, IEP PMID:16301996
- DICER1: implicated, IAGP PMID:23868705
- DLGAP1-AS2: marker, IEP PMID:33195697
- DMGDH: marker, IEP PMID:30901224
- DNMT3A: marker, IEP PMID:15885882
- DNMT3B: marker, IEP PMID:15885882
- DSN1: marker, IEP PMID:30136646
- DYNLRB1: marker, IEP PMID:11750132
- DYNLRB2: marker, IEP PMID:11750132
- EFEMP1 (EGF-like fibulin extracellular matrix protein 1): marker, IEP PMID:23936443
- EFTUD2: implicated, IMP PMID:34282556 | marker, IEP PMID:34282556
- EGF: implicated, IAGP PMID:18167406; IAGP PMID:23790025
- EGFR: marker, IEP PMID:11355950
- ENAH: marker, IEP PMID:35030977
- ENG: marker via orthology, IEA based on Eng (Rno)
- EP300: marker via orthology, IEA based on Ep300 (Rno)
- EPCAM: marker, IEP PMID:24616575
- EPO: marker, IEP PMID:35693827
- ERBB3: marker, IEP PMID:11355950
- ERBB4: implicated, IAGP PMID:22294845
- ERCC1: marker, IEP PMID:15922480
- ERCC2: implicated, IAGP PMID:28927037; IAGP PMID:25531380; IAGP PMID:19919686; 1 more
- ERN1: implicated, IDA PMID:20165882
- EZH2: marker, IEP PMID:24211739; IEP PMID:26517514; IEP PMID:25226601 | implicated, IAGP PMID:24040354
- F2: marker, IEP PMID:7620113
- FAS: marker via orthology, IEA based on Fas (Rno) | marker, IEP PMID:11274632
- FASLG: marker, IEP PMID:11274632
- FBXO11: marker, IEP PMID:29518611
- FES: implicated, IDA PMID:31038805
- FGFR1: implicated, IDA PMID:20155451; IMP PMID:21573021; IDA PMID:16452204
- FGFR2: implicated, IAGP PMID:30952770
- FGFR4: marker, IEP PMID:32677805
- FHIT: implicated via orthology, IEA based on Fhit (Rno)
- FLT3: implicated, IMP PMID:27511526
- FOSL2: marker, IEP PMID:30086463
- FOXA1: implicated, IAGP PMID:31400761 | marker, IEP PMID:25965836
- FOXM1: implicated via orthology, IEA based on Foxm1 (Mmu)
- FOXO1: marker, IEP PMID:28972178
- FOXP1: marker via orthology, IEA based on Foxp1 (Rno)
- FOXP3: marker, IEP PMID:21086571
- FTH1: marker via orthology, IEA based on Fth1 (Rno)
- FUBP1: marker, IEP PMID:25995247; IEP PMID:31587040 | implicated, IMP PMID:19637194
- G6PC1: implicated, IMP PMID:28096054
- G6PD: marker, IEP PMID:35693827 | marker via orthology, IEA based on G6pd (Rno)
- GC: implicated, IAGP PMID:25541958 | marker via orthology, IEA based on Gc (Rno)
- GGT1: marker, IEP PMID:10572675; IEP PMID:11940314; IEP PMID:27793641
- GJB2: implicated via orthology, IEA based on Gjb2 (Rno)
- GMPS: marker via orthology, IEA based on Gmps (Rno)
- GNMT: implicated via orthology, IEA based on Gnmt (Mmu)
- GOLM1: marker, IEP PMID:21443671; IEP PMID:21140449
- GPC1 (glypican 1): marker, IEP PMID:35693827
- GPC3: marker, IEP PMID:19496787; IEP PMID:23558072; IEP PMID:21438004; 3 more | implicated via orthology, IEA based on Gpc3 (Rno)
- GPX1: implicated, IGI PMID:16510607; IGI PMID:19929244; IAGP PMID:26990426
- GPX3: implicated, IDA PMID:25445749 | marker, IEP PMID:25333265; IEP PMID:27570561
- GRB7: marker, IEP PMID:17634422
- GSTM1: implicated, IAGP PMID:11859714; IAGP PMID:20683151
- GSTP1: marker, IEP PMID:22536438
- GSTT1: implicated, IAGP PMID:23053942; IAGP PMID:20683151
- H19: marker via orthology, IEA based on H19 (Rno)
- HAMP: implicated, IDA PMID:29235098 | implicated via orthology, IEA based on Hamp (Rno) | marker, IEP PMID:29235098
- HAVCR1: marker, IEP PMID:35693827
- HAVCR2: implicated, IAGP PMID:27034168
- HDAC2: marker, IEP PMID:24448241
- HDAC4: marker, IEP PMID:21837748
- HFE: implicated, IAGP PMID:20019189 | marker, IEP PMID:29642405
- HIF1A: marker, IEP PMID:26078356; IEP PMID:31321740 | implicated via orthology, IEA based on Hif1a (Rno)
- HILPDA: implicated, IMP PMID:31142329 | marker, IEP PMID:31142329; IEP PMID:35693827
- HLA-DPA1: implicated, IDA PMID:20165882
- HLA-DQA1 (major histocompatibility complex, class II, DQ alpha 1): implicated, IAGP PMID:24204805; IAGP PMID:30160782
- HLA-DQB1: implicated, IAGP PMID:27288300; IAGP PMID:28921602
- HMGCS2: marker, IEP PMID:28867541
- HNF1A (HNF1 homeobox A): implicated via orthology, IEA based on Hnf1a (Rno) | implicated, IMP PMID:29466992
- HNF4A: marker, IEP PMID:20876809 | marker via orthology, IEA based on Hnf4a (Rno)
- HNRNPA1: marker, IEP PMID:23633480
- HNRNPA2B1: marker, IEP PMID:20604928 | marker via orthology, IEA based on Hnrnpa2b1 (Rno)
- HNRNPAB: implicated, IMP PMID:24638979 | marker, IEP PMID:24638979
- HNRNPD: marker via orthology, IEA based on Hnrnpd (Rno) | marker, IEP PMID:20102719
- HNRNPH1: marker, IEP PMID:23633480
- HNRNPL (heterogeneous nuclear ribonucleoprotein L): implicated, IDA PMID:24125732
- HP: marker, IEP PMID:31041878; IEP PMID:24259486
- HPRT1: marker via orthology, IEA based on Hprt1 (Rno)
- HRAS: implicated, IMP PMID:10791191; IMP PMID:23555816 | marker, IEP PMID:15806265
- HTRA1: marker, IEP PMID:20943460; IEP PMID:26403966
- ICAM1: marker, IEP PMID:26109813
- IDH2: marker, IEP PMID:24716838
- IER2: marker, IEP PMID:32009420 | implicated, IMP PMID:32009420
- IFNA1: implicated, IAGP PMID:29080269
- IFNA2: implicated, IAGP PMID:29080269
- IFNL1: implicated, IMP PMID:24769671
- IGF1R: implicated, IAGP PMID:24758241
- IGF2: marker via orthology, IEA based on Igf2 (Rno) | implicated, IAGP PMID:16750516
- IGF2R: implicated, IAGP PMID:7493029; IAGP; IAGP PMID:18322954 | marker, IEP PMID:29940770; IEP PMID:30720132; IEP PMID:11981765; 1 more
- IKBKG: marker, IEP PMID:22176836; IEP PMID:25173965
- IKZF1 (IKAROS family zinc finger 1): marker, IEP PMID:25301737
- IL10: implicated via orthology, IEA based on Il10 (Rno) | implicated, IAGP PMID:26890368
- IL12A: implicated, IAGP PMID:26631030; IAGP PMID:20521253; IAGP PMID:27819525
- IL15RA: marker, IEP PMID:35693827
- IL18 (interleukin 18): implicated, IAGP PMID:27470888; IAGP PMID:27429592; IAGP PMID:29341496 | marker, IEP PMID:26893476
- IL18R1: marker, IEP PMID:26893476
- IL1B: implicated, IAGP PMID:21653279
- IL2: implicated, IDA PMID:10933975; IDA PMID:9449371
- IL21: implicated, IAGP PMID:25892873
- IL32: marker, IEP PMID:17696935
- IL6: implicated, IAGP PMID:27368337 | marker via orthology, IEA based on Il6 (Rno)
- IL6ST (interleukin 6 cytokine family signal transducer): marker via orthology, IEA based on Il6st (Rno)
- ING3: implicated via orthology, IEA based on Ing3 (Rno), YNG2 (Sce)
- ING4: implicated via orthology, IEA based on YNG2 (Sce)
- ING5 (inhibitor of growth family member 5): implicated via orthology, IEA based on YNG2 (Sce)
- INSR: marker, IEP PMID:23633480 | implicated via orthology, IEA based on Insr (Rno)
- IQGAP2 (IQ motif containing GTPase activating protein 2): implicated via orthology, IEA based on Iqgap2 (Mmu)
- ITIH4: marker, IEP PMID:24836184
- JAG1: marker, IEP PMID:30660174
- JAK1: implicated, IAGP PMID:23788652
- JAK2: implicated via orthology, IEA based on Jak2 (Rno) | marker via orthology, IEA based on Jak2 (Rno) | marker, IEP PMID:25420511; IEP PMID:22392353
- JUND: marker, IEP PMID:15927205
- KAT2B: marker, IEP PMID:23643089
- KCNH1: marker, IEP PMID:17022810
- KDM1A: marker, IEP PMID:23236241
- KDM3A: marker, IEP PMID:21607773
- KDM5C: marker, IEP PMID:26503415
- KDM6A: implicated, IMP PMID:32765772
- KDR (kinase insert domain receptor): marker, IEP PMID:19177438; IEP PMID:25333267; IEP PMID:23660204 | implicated, IAGP PMID:24445728; IAGP PMID:25182707
- KIF1B: marker, IEP PMID:26217094 | implicated, IAGP PMID:27122668
- KIR3DS1: implicated, IAGP PMID:25700262
- KLF4: marker, IEP PMID:22677193 | implicated, IDA PMID:22677193
- KLRF1: marker, IEP PMID:35693827
- KMT2B: implicated, IAGP PMID:18320596
- KRAS: implicated via orthology, IEA based on Kras (Rno) | marker, IEP PMID:29275358
- KRT18: implicated via orthology, IEA based on Krt18 (Mmu)
- LECT2: implicated, IMP PMID:21394108 | marker, IEP PMID:24892551
- LEP: marker, IEP PMID:18573568 | implicated, IAGP PMID:28452232 | marker via orthology, IEA based on Lep (Rno) | implicated via orthology, IEA based on Lep (Rno)
- LEPR: implicated, IAGP PMID:23090836
- LPAR1: implicated via orthology, IEA based on Lpar1 (Rno)
- LRP1B: implicated, IAGP PMID:33391418 | marker, IEP PMID:33324588
- LZTR1: implicated, IAGP PMID:28622513
- MAP2K2: marker via orthology, IEA based on Map2k2 (Rno) | marker, IEP PMID:33553243
- MAP2K4: marker, IEP PMID:32850377
- MAP3K1: marker, IEP PMID:31310010
- MAP4K4: implicated, IDA PMID:31922225; IMP PMID:21196414; IMP PMID:27010469
- MAPK1 (mitogen-activated protein kinase 1): marker, IEP PMID:27468214
- MAPK8: marker, IEP PMID:33875785
- MBL2: implicated, IAGP PMID:25787238; IAGP PMID:26857650; IAGP PMID:27298104; 1 more | marker, IEP PMID:27557564
- MCM7: marker, IEP PMID:27298561
- MCM9: implicated via orthology, IEA based on Mcm9 (Mmu)
- MDM2 (MDM2 proto-oncogene): implicated, IAGP PMID:20019189
- MET: marker, IEP PMID:17154373; IEP PMID:29303510 | implicated, IAGP PMID:9927037; IAGP | marker via orthology, IEA based on Met (Rno)
- MIR106B: marker, IEP PMID:28611524; IEP PMID:27298561; IEP PMID:25894380; 2 more | marker via orthology, IEA based on Mir106b (Rno)
- MIR107: marker, IEP PMID:28079796; IEP PMID:27773820; IEP PMID:26191213; 1 more
- MIR122 (microRNA 122): marker, IEP PMID:25422324; IEP PMID:19584283; IEP PMID:27528885 | implicated, IMP PMID:25269820
- MIR125A: marker, IEP PMID:29951066; IEP PMID:30257386
- MIR127 (microRNA 127): marker, IEP PMID:24854842
- MIR130B: marker, IEP PMID:25387077
- MIR133A1: marker, IEP PMID:30086463 | implicated, IMP PMID:30086463
- MIR133B: marker, IEP PMID:30391496
- MIR136: marker, IEP PMID:28849100
- MIR139: marker, IEP PMID:30710422
- MIR145: marker, IEP PMID:30572504 | marker via orthology, IEA based on Mir145 (Rno)
- MIR146A: implicated, IAGP PMID:18711148; IAGP PMID:24816919; IAGP PMID:24615520
- MIR152: marker, IEP PMID:26531720; IEP PMID:30967300
- MIR154: marker, IEP PMID:33195697
- MIR155: implicated, IAGP PMID:27531892; IMP PMID:27035278 | marker, IEP PMID:27035278; IEP PMID:30710754; IEP PMID:28074870; 1 more
- MIR181C: marker, IEP PMID:31114379 | marker via orthology, IEA based on Mir181c (Rno)
- MIR18A: marker, IEP PMID:30191950; IEP PMID:30519035; IEP PMID:29455432; 2 more | marker via orthology, IEA based on Mir18a (Rno)
- MIR18B: marker, IEP PMID:23496901
- MIR193A: marker, IEP PMID:32960907; IEP PMID:26263159; IEP PMID:30710422 | implicated, IDA PMID:28036298
- MIR196A2: implicated, IAGP PMID:21692953; IAGP PMID:24248733
- MIR199B: marker, IEP PMID:30536310
- MIR200B: marker, IEP PMID:26919246; IEP PMID:28383782 | implicated, IDA PMID:26919246; IMP PMID:26919246; IDA PMID:28383782; 1 more
- MIR20A: marker, IEP PMID:30623908
- MIR21 (microRNA 21): marker, IEP PMID:21749846; IEP PMID:20447717; IEP PMID:24963487
- MIR212: implicated, IDA PMID:25965836 | marker, IEP PMID:25965836
- MIR22: marker, IEP PMID:27811373; IEP PMID:21750200; IEP PMID:23766411
- MIR221 (microRNA 221): marker, IEP PMID:28096271; IEP PMID:25817558 | implicated, IMP PMID:22009537 | marker via orthology, IEA based on Mir221 (Rno)
- MIR222 (microRNA 222): marker, IEP PMID:24124720; IEP PMID:20103675
- MIR223: marker, IEP PMID:25391771; IEP PMID:24595450; IEP PMID:21229610; 1 more
- MIR224: marker via orthology, IEA based on Mir224 (Rno) | marker, IEP PMID:24923856; IEP PMID:27462777; IEP PMID:23922662; 2 more
- MIR23A: marker, IEP PMID:22318941
- MIR23B: implicated, IDA PMID:28036298
- MIR25: marker via orthology, IEA based on Mir25 (Rno) | marker, IEP PMID:24593846; IEP PMID:30191950; IEP PMID:27298561; 1 more
- MIR27A: implicated, IMP PMID:29143999; IMP PMID:30083261
- MIR29A: marker, IEP PMID:23285022
- MIR302D: implicated, IMP PMID:28352351
- MIR31: marker, IEP PMID:25797269; IEP PMID:28623129 | marker via orthology, IEA based on Mir31 (Rno)
- MIR340: marker, IEP PMID:27998770
- MIR34A: marker, IEP PMID:29328457 | implicated, IMP PMID:25217526
- MIR411: marker, IEP PMID:30086881
- MIR432: marker, IEP PMID:25797263; IEP PMID:33675609; IEP PMID:30086881 | implicated, IMP PMID:25797263
- MIR494: marker, IEP PMID:25820676
- MIR93: marker, IEP PMID:27298561; IEP PMID:28592130 | marker via orthology, IEA based on Mir93 (Rno)
- MIR940: marker, IEP PMID:30710422
- MIR96: marker, IEP PMID:25813403; IEP PMID:28892647 | marker via orthology, IEA based on Mir96 (Rno)
- MIRLET7C: marker, IEP PMID:22289550
- MME: marker via orthology, IEA based on Mme (Rno)
- MPO: implicated, IAGP PMID:21907168; IAGP PMID:19731237
- MT-CO1: implicated via orthology, IEA based on Mt-co1 (Rno)
- MT-ND5: marker via orthology, IEA based on Mt-nd5 (Rno)
- MTDH: implicated, IMP PMID:26351209
- MTHFD2: marker via orthology, IEA based on Mthfd2 (Rno)
- MTHFR: implicated, IAGP PMID:17659576; IAGP PMID:17503006; IAGP PMID:19035314; 1 more
- MTOR: marker, IEP PMID:25371154
- MTRR: implicated, IAGP PMID:19035314
- MYC: marker, IEP PMID:22434528 | marker via orthology, IEA based on Myc (Rno) | implicated via orthology, IEA based on Myc (Mmu), Myc (Rno)
- MYD88: marker, IEP PMID:29022910; IEP PMID:32144747; IEP PMID:26985932; 1 more | marker via orthology, IEA based on Myd88 (Rno) | implicated, IMP PMID:24603331
- NEIL3: marker, IEP PMID:35693827
- NF2: marker, IEP PMID:26443326; IEP PMID:27289045 | implicated, IAGP PMID:29130106
- NFE2L1: implicated via orthology, IEA based on Nfe2l1 (Mmu)
- NFE2L2: implicated, IDA PMID:31546024
- NFKB1: implicated, IAGP PMID:19797428 | marker via orthology, IEA based on Nfkb1 (Rno)
- NFKBIA: implicated, IAGP PMID:19797428; IAGP PMID:25223483
- NKX3-1: marker, IEP PMID:28972178 | implicated, IMP PMID:28972178
- NLRC5: marker, IEP PMID:27338800
- NOS2: marker via orthology, IEA based on Nos2 (Rno)
- NR1H4 (nuclear receptor subfamily 1 group H member 4): implicated, IMP PMID:24954587 | marker, IEP PMID:23213087 | implicated via orthology, IEA based on Nr1h4 (Mmu)
- NRAS: implicated, IGI PMID:21993994; IAGP PMID:30685691
- NRG1: marker, IEP PMID:27514687; IEP PMID:17393520
- NRP1: marker, IEP PMID:25333267
- NUF2: marker, IEP PMID:31933938; IEP PMID:30653265
- OTC: marker, IEP PMID:30901224
- PAFAH1B1: marker, IEP PMID:21569763
- PCNA: marker via orthology, IEA based on Pcna (Rno)
- PDCD1: marker, IEP PMID:21912640 | implicated, IAGP PMID:27034168
- PDGFRL: implicated, IAGP
- PFAS: marker via orthology, IEA based on Pfas (Rno) | marker, IEP PMID:6722784
- PFN2: marker, IEP PMID:35693827
- PHF6: marker, IEP PMID:30888215; IEP PMID:31329335
- PIK3CA: implicated, IAGP PMID:24673525; IAGP PMID:26823876; IAGP | marker via orthology, IEA based on Pik3ca (Rno)
- PIK3CB: marker via orthology, IEA based on Pik3cb (Rno)
- PIK3R1 (phosphoinositide-3-kinase regulatory subunit 1): marker via orthology, IEA based on Pik3r1 (Rno)
- PIK3R2: marker via orthology, IEA based on Pik3r2 (Rno)
- PIK3R3: marker via orthology, IEA based on Pik3r3 (Rno)
- PINX1: implicated, IAGP PMID:27221889
- PLAU: implicated via orthology, IEA based on Plau (Mmu)
- PLCG1: implicated, IMP PMID:30623526
- PLK4: marker, IEP PMID:21324136
- PLOD3: marker, IEP PMID:29059470
- PML: marker, IEP PMID:11511788
- PNPLA3 (patatin like domain 3, 1-acylglycerol-3-phosphate O-acyltransferase): implicated, IAGP PMID:21319195
- POLG: implicated, IAGP PMID:28457473 | implicated via orthology, IEA based on Polg (Rno)
- PON1: marker, IEP PMID:35693827
- POT1: implicated, IAGP PMID:23907815
- PPARA: implicated via orthology, IEA based on Ppara (Rno) | implicated, IAGP PMID:19119483
- PPARG: marker, IEP PMID:27451128
- PPAT: marker via orthology, IEA based on Ppat (Rno)
- PPP1R9A: marker via orthology, IEA based on Ppp1r9a (Rno)
- PPP1R9B: marker, IEP PMID:23591196
- PRDM1: implicated, IAGP PMID:31376415 | marker, IEP PMID:31100710
- PREX2: marker, IEP PMID:25151370; IEP PMID:28205209; IEP PMID:28000796; 1 more
- PRL: marker, IEP PMID:22392353
- PTCH1: marker, IEP PMID:22911366; IEP PMID:18538319
- PTEN: marker via orthology, IEA based on Pten (Rno) | marker, IEP PMID:30690477; IEP PMID:12115563; IEP PMID:12673720; 1 more | implicated via orthology, IEA based on Pten (Mmu)
- PTGS2: implicated, IAGP PMID:24720952 | marker, IEP PMID:24759835; IEP PMID:15800977 | marker via orthology, IEA based on Ptgs2 (Rno)
- PTK2: implicated via orthology, IEA based on Ptk2 (Rno)
- PTPN13: implicated, IAGP PMID:16489062
- RAC1 (Rac family small GTPase 1): marker, IEP PMID:20522449
- RAD21: implicated, IMP PMID:33251678 | marker, IEP PMID:32596342
- RAD52: implicated, IAGP PMID:24729511 | marker, IEP PMID:31719794
- RB1: marker via orthology, IEA based on Rb1 (Rno)
- RBM10: marker, IEP PMID:32572914
- RECQL (RecQ like helicase): marker, IEP PMID:18422747 | implicated, IMP PMID:18422747
- REG3A: marker, IEP PMID:10550309
- RGN: marker via orthology, IEA based on Rgn (Rno)
- RICTOR: marker, IEP PMID:25371154
- RIT1: implicated, IMP PMID:31247273
- RNF43: implicated, IMP PMID:23136185
- RNF6 (ring finger protein 6): marker, IEP PMID:30496760
- RUNX1: marker, IEP PMID:17094378
- RUNX3: marker, IEP PMID:17094378
- RYR3: implicated, IAGP PMID:26309413
- S100A9: marker, IEP PMID:35693827
- SARDH: marker, IEP PMID:30901224
- SART1: implicated via orthology, IEA based on Sart1 (Mmu)
- SAV1: implicated via orthology, IEA based on Sav1 (Mmu)
- SERPINB5: marker, IEP PMID:26296971
- SERPINF1: marker, IEP PMID:27748324
- SF3B1: implicated, IDA PMID:29954402; IMP PMID:33038489 | marker, IEP PMID:33038489
- SF3B4: marker via orthology, IEA based on Sf3b4 (Rno) | implicated, IMP PMID:30391496 | marker, IEP PMID:30391496; IEP PMID:29059470
- SHC1: marker via orthology, IEA based on Shc1 (Rno)
- SIX1 (SIX homeobox 1): marker, IEP PMID:17008870
- SKP2: marker via orthology, IEA based on Skp2 (Rno)
- SLC38A1: implicated, IMP PMID:26389641 | marker, IEP PMID:26389641
- SLC7A5: marker, IEP PMID:23696029; IEP PMID:26389641 | implicated, IMP PMID:26389641 | marker via orthology, IEA based on Slc7a5 (Rno)
- SLCO1B3 (solute carrier organic anion transporter family member 1B3): marker, IEP PMID:21626360; IEP PMID:32534581
- SMAD2: implicated via orthology, IEA based on Smad2 (Rno)
- SMAD4: marker, IEP PMID:29924446; IEP PMID:22799322; IEP PMID:23922662 | marker via orthology, IEA based on Smad4 (Rno)
- SMAD7: marker, IEP PMID:25602745
- SMARCA4: implicated, IAGP PMID:24556940
- SMARCB1: marker, IEP PMID:27111394
- SMARCC1: marker, IEP PMID:32514535
- SMC3: implicated, IMP PMID:29996118
- SMG9: marker, IEP PMID:34456727
- SMO: implicated, IAGP PMID:25944162
- SNRPE: implicated, IMP PMID:21688285
- SNW1: marker, IEP PMID:23696020
- SOAT2: implicated, IDA PMID:16274362
- SOCS1: marker via orthology, IEA based on Socs1 (Rno) | implicated, IDA PMID:14614012; IDA PMID:22318090; IDA PMID:15235874
- SOD2: implicated, IDA PMID:15869407; IAGP PMID:19731237 | marker, IEP PMID:27221200; IEP PMID:31041878
- SOX30: implicated, IDA PMID:30312695 | marker, IEP PMID:30312695
- SPAG9: implicated, IDA PMID:29344208
- SPOCK1: implicated, IDA PMID:30710422
- SPOP: implicated, IMP PMID:33209975 | marker, IEP PMID:26156804
- SPP1: marker, IEP PMID:35693827 | implicated, IDA PMID:16047475
- SRC: marker, IEP PMID:9581679 | marker via orthology, IEA based on Src (Rno)
- SRF: implicated via orthology, IEA based on Srf (Rno)
- SRSF1: marker via orthology, IEA based on Srsf1 (Rno)
- SRSF2: marker, IEP PMID:29278882 | implicated, IMP PMID:28082404
- STAT4: implicated, IAGP PMID:26745093
- STAT5B: marker, IEP PMID:17047057; IEP PMID:31485610
- STC2: marker, IEP PMID:35693827
- STIM1: marker, IEP PMID:23211538
- STMN1: marker, IEP PMID:28982915
- TBX3: marker, IEP PMID:26922018; IEP PMID:29295731; IEP PMID:22811581; 1 more
- TEK: marker via orthology, IEA based on Tek (Rno)
- TEP1: implicated, IAGP PMID:27305982; IAGP PMID:23907815
- TERT: marker, IEP PMID:17175353; IEP PMID:25683523 | marker via orthology, IEA based on Tert (Rno) | implicated, IAGP PMID:26575952; IAGP PMID:25123086; IAGP PMID:23907815; 3 more
- TET1: marker, IEP PMID:23671639
- TET2: marker, IEP PMID:29331390; IEP PMID:30070373 | implicated, IMP PMID:29331390; IMP PMID:33097695
- TFRC: marker via orthology, IEA based on Tfrc (Rno)
- TGFA: marker via orthology, IEA based on Tgfa (Rno)
- TGFBR2: marker via orthology, IEA based on Tgfbr2 (Rno)
- TLR2: implicated, IAGP PMID:21500195; IAGP PMID:27183918
- TLR3: marker, IEP PMID:23197495
- TLR4: marker, IEP PMID:28578348 | implicated, IAGP PMID:25179842; IAGP PMID:21559380
- TLR9: marker, IEP PMID:18215354 | implicated, IMP PMID:24452201
- TNF: implicated, IAGP PMID:26890368
- TNFAIP3: marker, IEP PMID:26538215; IEP PMID:32015333; IEP PMID:29190981
- TP53: implicated via orthology, IEA based on tp53 (Dre) | marker via orthology, IEA based on Tp53 (Rno) | implicated, IAGP PMID:29749584; IAGP
- TP73 (tumor protein p73): marker, IEP PMID:27359056; IEP PMID:25371988; IEP PMID:19664633; 2 more
- TRAF7: marker, IEP PMID:31730901 | implicated, IMP PMID:31730901
- TSC2: marker, IEP PMID:24119083 | marker via orthology, IEA based on Tsc2 (Rno)
- TSPY1: marker, IEP PMID:16106251
- TTK: marker, IEP PMID:35693827
- TTR: marker, IEP PMID:29534342; IEP PMID:28876464; IEP PMID:16240287 | marker via orthology, IEA based on Ttr (Rno)
- TXNIP: implicated via orthology, IEA based on Txnip (Mmu)
- TYMS: implicated, IAGP PMID:17659576
- UACA: implicated via orthology, IEA based on Uaca (Mmu)
- VAV1: marker via orthology, IEA based on Vav1 (Rno)
- VDR: implicated, IAGP PMID:25541958; IAGP PMID:20572305; IDA PMID:29432829
- VEGFA: implicated, IAGP PMID:28147320; IAGP PMID:24445728 | marker via orthology, IEA based on Vegfa (Rno) | marker, IEP PMID:16835748; IEP PMID:27338800; IEP PMID:28147320; 2 more
- VEGFC: marker, IEP PMID:18544126
- VHL: marker, IEP PMID:31321740
- WNT2: implicated, IAGP PMID:28328801
- WRAP53: marker, IEP PMID:26551349
- XDH: marker via orthology, IEA based on Xdh (Rno)
- XPO1: implicated via orthology, IEA based on Xpo1 (Rno) | implicated, IMP PMID:25030088 | marker, IEP PMID:31371628
- XPO5: implicated, IAGP PMID:24676133
- XRCC1: implicated, IAGP PMID:28058700; IAGP PMID:19194663; IAGP PMID:23984316; 14 more
- YWHAZ: marker, IEP PMID:27811373
- ZFHX3: marker, IEP PMID:20534899 | implicated, IMP PMID:32277050

Shown not to apply (9):
- IGF2R : not implicated, IAGP PMID:10347113
- MBL2 : not implicated, IAGP PMID:18221301
- GSTM1 : not implicated, IAGP PMID:20672314
- GSTT1 : not implicated, IAGP PMID:20672314
- XRCC1 : not implicated, IAGP PMID:29935355
- ALDH2 : not implicated, IAGP PMID:10737710
- PIK3CA : not implicated, IAGP PMID:16331247
- TERT : not marker, IEP PMID:19184104
- GPX1 : not implicated, IAGP PMID:25894370

Further genes annotated to more specific terms (6):
- EPHX1 (epoxide hydrolase 1)
- GGT2P (gamma-glutamyltransferase 2, pseudogene)
- GGT3P (gamma-glutamyltransferase 3 pseudogene)
- IDH1 (isocitrate dehydrogenase (NADP(+)) 1)
- PRKACA (protein kinase cAMP-activated catalytic subunit alpha)
- SPRTN (SprT-like N-terminal domain)
